# Ubiquitin Mediated Degradation of Phosphorylated Cdc25A

Organism: Homo sapiens
Source: Harmonizome dataset Reactome Pathways 2024
Set type: pathway
Association: protein-pathway associations from curated pathways
Measurement: association by literature curation

Genes (39):
- ADRM1 (ADRM1 26S proteasome ubiquitin receptor)
- CDC25A (cell division cycle 25A)
- CHEK1 (checkpoint kinase 1)
- CHEK2 (checkpoint kinase 2)
- PSMA1 (proteasome 20S subunit alpha 1)
- PSMA2 (proteasome 20S subunit alpha 2)
- PSMA3 (proteasome 20S subunit alpha 3)
- PSMA4 (proteasome 20S subunit alpha 4)
- PSMA5 (proteasome 20S subunit alpha 5)
- PSMA6 (proteasome 20S subunit alpha 6)
- PSMA7 (proteasome 20S subunit alpha 7)
- PSMB1 (proteasome 20S subunit beta 1)
- PSMB2 (proteasome 20S subunit beta 2)
- PSMB3 (proteasome 20S subunit beta 3)
- PSMB4 (proteasome 20S subunit beta 4)
- PSMB5 (proteasome 20S subunit beta 5)
- PSMB6 (proteasome 20S subunit beta 6)
- PSMB7 (proteasome 20S subunit beta 7)
- PSMC1 (proteasome 26S subunit, ATPase 1)
- PSMC2 (proteasome 26S subunit, ATPase 2)
- PSMC3 (proteasome 26S subunit, ATPase 3)
- PSMC4 (proteasome 26S subunit, ATPase 4)
- PSMC5 (proteasome 26S subunit, ATPase 5)
- PSMC6 (proteasome 26S subunit, ATPase 6)
- PSMD1 (proteasome 26S subunit, non-ATPase 1)
- PSMD11 (proteasome 26S subunit, non-ATPase 11)
- PSMD12 (proteasome 26S subunit, non-ATPase 12)
- PSMD13 (proteasome 26S subunit, non-ATPase 13)
- PSMD14 (proteasome 26S subunit, non-ATPase 14)
- PSMD2 (proteasome 26S subunit ubiquitin receptor, non-ATPase 2)
- PSMD3 (proteasome 26S subunit, non-ATPase 3)
- PSMD6 (proteasome 26S subunit, non-ATPase 6)
- PSMD7 (proteasome 26S subunit, non-ATPase 7)
- PSMD8 (proteasome 26S subunit, non-ATPase 8)
- RPS27A (ribosomal protein S27a)
- SEM1 (SEM1 26S proteasome subunit)
- UBA52 (ubiquitin A-52 residue ribosomal protein fusion product 1)
- UBB (ubiquitin B)
- UBC (ubiquitin C)

Link: https://reactome.org/PathwayBrowser/#/R-HSA-69601
